Organism: Homo sapiens
Source: Harmonizome dataset CCLE Cell Line Proteomics
Set type: cell line
Association: gene-cell line associations by differential expression of genes across cell lines
Measurement: protein expression by mass spectrometry

Genes (286):
FAM76A, BCL2L15, SPRYD3, UBE2E1, HYAL1, MTRES1, MYH10, CFH, PRKCI, UPF3A, TAOK2, CLSTN1, BRD7, LRTM3, FRS2, CSRP2, LRRC1, LYSMD3, LYSMD1, ALDH2, LSM12, AHDC1, ROR2, CEP152, TOP3A,
RANBP17, TMEM147, IFIT5, CEP76, MMP1, KDSR, GNPDA2, CACNA2D1, ERCC1, SH3BP5L, GTPBP4, RPLP1, DHRSX, SRD5A3, MEX3D, DCTPP1, MED22, PRR11, FNDC3A, CLDN3, BPGM, FBXO11, MPI, DDRGK1, PNMA1,
FMR1, SAMSN1, PARP12, ERICH5, WIZ, NDEL1, PML, TRUB1, PURB, ARID3B, CNOT1, MRI1, NR5A1, CNTROB, CRABP2, DDR1, ACTB, TRIM36, FBXW11, SUGT1, VCAM1, SNRNP40, GLA, CD109, SERPINA1,
PCBP2, RPL27, LSM6, IGFBP4, CDC42EP1, TAF12, SRCIN1, BSDC1, IL18, LRP1B, SEL1L, SCP2, CALM2, PPP1R14C, SNAPIN, PPCDC, RAB23, GARRE1, OXLD1, RALB, ATP6V1C1, PWWP2A, LASP1, FAM174A, SLC37A2,
MIA2, POP1, TBCD, IRAK1, ACSL1, SRGAP1, CCDC32, CDC37L1, EPCAM, DNAJC25, HPS5, LRPAP1, SLC25A26, CHSY1, VPS28, TUBA4A, DHTKD1, NSF, ARFGEF1, B3GNT2, RC3H2, RPIA, NLRP2, ZNF48, PPT2,
ZNF280C, MACROD1, BRI3BP, HECTD4, NOCT, TAF9B, BASP1, TMEM160, TRIM16, TANK, RAB11FIP2, JPH1, RUFY1, ZBTB43, PREB, C1orf174, LMO7, HMGCL, TRPS1, NIT1, METTL18, STC1, WAS, DNAJC3, SIGMAR1,
ERBB2, KEAP1, PFDN6, APMAP, WDR20, TAF8, TAX1BP1, NKAPD1, C6orf89, CYB5R2, ANTXR2, SIPA1L2, UBASH3A, DYNLT3, MAGOHB, SRP68, R3HCC1L, MAGEA10, TSPAN9, MT2A, CORO2B, LYZ, RAPSN, NFE2L2, EXOC7,
SPTY2D1, BPTF, HIP1R, SSH2, FPGS, MAPK8, ABHD10, FRMD6, LNPEP, SORBS1, ADGRG6, KDM3B, SULT2B1, BCORL1, PPP6R1, FAAP100, TRIM14, KLC3, SMYD3, CCNB1, TRA2B, NBEA, CCAR2, ATXN3, MTOR,
PRUNE2, CD40, UTP23, PGM1, MRTFB, SUGP2, CCDC106, NSUN7, DR1, CCDC85C, TBCB, TRAF6, GNAO1, RBM41, ACAT2, SFXN4, MRPL11, NFX1, MAGEB2, CEP135, THEM6, RRS1, CYFIP1, LYAR, FMN1,
SMU1, NEFM, NEXN, SAMD4A, DDX4, BCAT1, EBNA1BP2, NUDT4, MCTP2, PHLDB1, OGT, ZNF148, PTK2, PRPS1, NUS1P3, NAP1L4, TFDP1, PDPR, MFGE8, U2SURP, RCL1, CDK8, NOC2L, ARF3, MAN2B2,
IFT70A, IFT74, SYBU, ETFB, CHURC1, TMT1A, SLC38A1, ESRP1, PABPC4, DEPTOR, LIN7A, DNM1L, EDF1, CPLX1, ITPRID2, THBS1, UQCRB, PDE8A, CASP3, SYNPO, STXBP6, PLCB3, DNAL1, FTSJ3, PGAM1,
PTPRG, KDM6A, BOD1L1, INTS11, RAD54L2, ZNF282, YBX3, DVL1, CRTAP, TRAPPC4, TGFB1

Gene list: SKMEL3_SKIN
Cutaneous Melanoma cell line (Cancer Cell Line Encyclopedia)
Link: https://depmap.org/portal/cell_line/SKMEL3_SKIN
